Compound: spiperone
Species: Mus musculus
Database: DrugCentral

Targets (7):
- Drd1 (dopamine receptor D1): pIC50 4.46; gpcr
- Drd2 (dopamine receptor D2): pIC50 4.46; gpcr
- Drd3 (dopamine receptor D3): pIC50 4.46; gpcr
- Drd4 (dopamine receptor D4): pIC50 4.46; gpcr
- Drd5 (dopamine receptor D5): pIC50 4.46; gpcr
- Htr1b (5-hydroxytryptamine (serotonin) receptor 1B): antagonist; pKi 8.3; gpcr
- Htr7 (5-hydroxytryptamine (serotonin) receptor 7): pKi 7.2; gpcr
